aplasia/hypoplasia of the 1st metacarpal
Homo sapiens, Harmonizome dataset HPO Gene-Disease Associations

Aplasia or Hypoplasia affecting the 1st metacarpal. In contrast to the metacarpals 2-5, the first metacarpal is embryologically of phalangeal origin and as such equivalent to the proximal phalanges of the digits 2-5 (whereas the proximal phalanx of the thumb is equivalent to the middle phalanges of the other digits). (Human Phenotype Ontology, HP_0010026)

Link: http://compbio.charite.de/hpoweb/showterm?id=HP:0010026
Set type: phenotype
Association: gene-phenotype associations by mapping disease genes to disease phenotypes
Measurement: association by data aggregation

Genes (8):
ACVR1, HOXA13, CANT1, GDF5, SALL4, PCNT, SETBP1, NOG
